Gene list: diaphragmatic
Species: Homo sapiens
Database: Harmonizome dataset GeneRIF Biological Term Annotations
Set type: biological term
Association: gene-biological term associations from literature-supported statements describing functions of genes
Measurement: association by literature curation

Genes (19):
MEF2A, HLX, EFNB1, TIMP2, GATA4, DSEL, IGHMBP2, GATA6, SHH, MMP1, AGT, ZFPM2, STRA6, NOS2, PDGFRA, DISP1, CCL2, NPPB, ACE
